Set: Arginine biosynthesis
Species: Mus musculus
Database: Enrichr library KEGG 2019 Mouse
Set type: genes taking part in a curated pathway
Resource: https://www.kegg.jp/

Genes (19):
Acy1, Arg1, Arg2, Asl, Ass1, Cps1, Gpt, Gls2, Gls, Glud1, Glul, Got1, Got2, Gpt2, Nags, Nos1, Nos2, Nos3, Otc
